Relations of Homo sapiens CMTM8 in MSigDB transcription factor motif sets, through Pathway Commons

CMTM8 has its expression controlled by ETS2; LEF1; MYC; MYCN; OR5I1; TCF3.